# ZNF286B (zinc finger protein 286B (pseudogene))

Organism: Homo sapiens
Source: ChEA3 tissue library, colon
Content: genes co-expressed with the factor in samples of this tissue

Co-expressed genes (300):
SLC25A30, ZNF430, GS1-124K5.2, ANKRD62, FBXO24, RP5-1063M23.3, ACTR3B, POTEI, MED17, ZNF674, ZNF714, DNAH2, PDE12, FBXW10, CFAP92, DNAH10, CHRNA7, SCN11A, CCDC148, GRK4, CORIN, METTL6, TPTE2P2, KIAA2012, RPL23AP87,
IFT38, DMC1, C2orf92, ZNF121, FBXW12, FER, RAD9B, POLN, PDCD6IPP2, DNTTIP2, RP11-177B4.1, CTD-2568A17.1, TCTN2, TTL, NRDE2, WHAMMP3, ADCY10, ANKRD18B, SLC5A5, SLC22A25, LRGUK, C12orf60, METTL8, NWD1, SLC9A7,
LASP1NB, GNB5, ZNF37A, UQCRHL, RBM28, PDZD9, LRRC37B, USP49, FAM227A, SHQ1, DRC3, CTD-3105H18.14, THEM4, ZNF431, BCO2, LLNLF-187D8.1, MYO1H, DSTYK, SCD5, RSPH10B, MTPAP, GPR157, ZNF557, ZNF425, CTD-2554C21.2,
DENND2C, RSPH10B2, NEB, DDHD1, LDHAL6A, MTO1, FAM161A, XRCC2, SCART1, PAQR7, PLEKHD1, GVQW1, MACROD2, TEX9, ZNF619, FRRS1L, ZNF788P, RAB21, CA5B, GTF2IP7, A2ML1, KCNJ14, DNAH12, GPR137C, CPSF2,
RP1-274L7.4, LRRC36, KCNB1, DNAL1, CCDC30, CTD-2311M21.2, TTC6, ARIH1, ANKRD18DP, MOBP, RP11-646I6.3, ZNF555, ST8SIA5, CCDC144CP, TYRO3, ZNF684, AC007040.11, ZNF157, LINC00680, NOS2P3, RPGRIP1L, RXYLT1, CFAP70, CFAP251, TPH2,
RP11-169L17.3, UNC80, ZNF385C, ZNF37BP, FNTA, CYP46A1, SLC35D4, PKD2L2, ICA1L, IQCC, RP11-507M3.1, SNX31, RP11-203I2.2, FUT2BP, PRXL2C, ZNF562, WHAMMP2, TRIM73, SLC4A1AP, INSL6, SCAND2P, DNAH10OS, CCDC127, LCLAT1, PUS7L,
SLC4A5, FAM186A, ABRAXAS1, KCTD1, ZNF765, CYP2G1P, TMC2, DDX19A, CTB-167G5.6, GALR1, SVOP, RP11-466F5.6, CYB5R5, CFL1P1, AC156455.2, GXYLT1P4, RILPL1, PHAF1, DNAH11, ZNF490, KIR3DX1, ACBD7, ADAM32, LRRC8E, CCDC144A,
SSTR2, FAM153CP, RP11-586D19.1, INTU, CHRM5, MYCBPAP, NPAP1, MLANA, STXBP4, SLITRK5, HSPA4L, PIAS2, TGM4, HYDIN, DYNAP, ATP8B3, ZNF621, CRPPA, MSANTD1, EFCAB3, ERCC4, ZNF670-ZNF695, ZNF563, RGSL1, AP3B2,
SLC19A4P, TMEM231, AL023806.1, CDIN1, ZNF620, FGF13, GPR83, ZNF876P, SHC4, B3GNT4, ZNF286A, ZNF891, STK3, ZNHIT3, ZC3H6, RP11-74M13.4, POU5F2, KIF6, IQCF3, GUSBP2, SNAPC1, UNC13C, CECR7, RCN2, RP11-58E21.1,
ZC3H14, LIN52, PKD1L2, GADL1, NUP210L, ABCA17P, NME7, EXOSC6, RP11-1348G14.1, APPBP2, SLC4A8, HEATR4, CFAP69, STK33, CEP76, AP002962.1, TIGD1, HTN1, FAM74A4, FCF1, PLA2G2C, DUXAP9, CIMIP5, TTC7B, CCDC38,
WTIP, ZNF445, FER1L5, IL12RB2, OR11A1, CA6, ERICH3, ESR2, PCDHA9, RP11-531F16.3, FAM241A, RP11-339F13.2, AP4S1, ZNF560, ATP5F1AP10, ANKRD20A3P, SLC16A10, RP11-453N18.1, CATSPERG, ANKLE1, ZNF766, RP11-169D4.3, ZNF616, MAGI2, HNRNPA1P54,
ERVW-1, VIRMA, SLC47A1, RCL1, SLC13A4, KLRD1, OR7D2, ACOXL, RAD51D, RSKR, ZNF382, PGBD4, FAM153B, IGFL4, ZNF780A, ZFR2, RP11-147I3.1, FAM47E, CTD-2192J16.17, VDAC1P8, CCDC122, CATSPER2, KCNA7, RP11-9J18.1, CSPG4P12
